GO term: acyl-CoA oxidase activity
Species: Saccharomyces cerevisiae S288C
Database: Gene Ontology annotations
Description: Catalysis of the reaction: a 2,3-saturated acyl-CoA + O2 = a (2E)-enoyl-CoA + H2O2.
Identifier: GO:0003997
Parent terms: is a oxidoreductase activity, acting on the CH-CH group of donors, oxygen as acceptor
Aspect: molecular function
Evidence codes: IBA biological aspect of ancestor; IEA electronic annotation; ISA sequence alignment; RCA reviewed computational analysis

Genes annotated directly (1):
- POX1 (acyl-CoA oxidase): enables, IEA; IBA; RCA (part of fatty acid oxidation; occurs in cytosol; has input dioxygen; has input saturated fatty acyl-CoA(4-); has output hydrogen peroxide); ISA PMID:2189786
